Organism: Caenorhabditis elegans
Source: Alliance of Genome Resources disease annotations
Evidence codes: IEA electronic annotation

Associated genes (1):
- emb-8 (NADPH--cytochrome P450 reductase): implicated via orthology, IEA based on POR (Hsa)

Disease: Antley-Bixler syndrome with disordered steroidogenesis
An Antley-Bixler syndrome that is characterized at birth or prenatally by malformations and deformities affecting the majority of the skeleton and other areas of the body with autosomal recessive inheritance of the FGFR2 gene.
Identifier: DOID:0050462
Synonyms: ABS1; Antley-Bixler syndrome, autosomal dominant; Antley-Bixler syndrome like phenotype with disordered steroidogenesis; Antley-Bixler Syndrome with Genital Anomalies and Disordered Steroidogenesis; Congenital Adrenal Hyperplasia Due To Apparent Combined P450c17 and P450c21 Deficiency; POR deficiency
Parent terms: is a autosomal recessive disease; is a Antley-Bixler syndrome; is a Urogenital Abnormalities
